Disease: Ehlers-Danlos syndrome dermatosparaxis type
Species: Caenorhabditis elegans
Database: Alliance of Genome Resources disease annotations
Description: An Ehlers-Danlos syndrome that is characterized by severe skin fragility, sagging, redundant skin and that has material basis in mutation in the gene encoding the procollagen protease ADAMTS2 on chromosome 5q35.
Identifier: DOID:0080733
Synonyms: ADAMTS2-RELATED CONDITION; dermatosparaxis; EDS7C; EDS VIIC; Ehlers-Danlos syndrome type VII, autosomal recessive
Parent terms: is a autosomal recessive disease; is a Ehlers-Danlos Syndrome Type 7
Evidence codes: IEA electronic annotation

Associated genes (1):
- adt-1 (A disintegrin and metalloproteinase with thrombospondin motifs adt-1;Peptidase M12B domain-containing protein): implicated via orthology, IEA based on ADAMTS2 (Hsa)
